# cey-1 (CSD domain-containing protein) (part 1 of 3)

Organism: Caenorhabditis elegans
Source: TF2DNA, genes with a predicted binding site upstream

Predicted targets (6271):
C32D5.8, R04A9.9, drp-1, spds-1, uso-1, clh-5, F28H6.6, str-73, pqn-94, hot-5, srsy-1, nhr-195, ned-8, tbcd-1, AC3.12, dnc-4, W04E12.5, rhgf-3, nhr-84, K08E5.1, Y106G6D.1, 6R55.2, nhr-42, Y55F3C.4, T01B4.3,
Y34B4A.7, Y38F2AR.3, vab-9, sru-17, C17F3.3, fbxc-9, nlp-49, enu-3.2, hda-1, fbxa-13, pqn-42, Y4C6B.2, cyp-33C3, Y75B8A.33, Y9D1A.2, C30G12.2, anmt-3, C55A6.12, Y13C8A.1, tag-353, F53F8.5, ins-6, Y71F9AL.8, ZC239.4, ekl-6,
eif-2Bepsilon, odr-8, cec-4, R09A8.5, pwp-1, hen-1, end-1, tsp-12, Y48B6A.13, cyp-13A8, Y26D4A.17, eat-2, T10B11.4, npax-3, T14G8.4, ceh-76, F46F11.11, K09D9.12, nlp-2, dre-1, nob-1, sptl-2, nhr-222, clec-228, snf-11,
F14B6.3, D2096.10, T28A8.4, pup-3, dpf-1, anmt-2, nstp-5, sdz-33, K08F8.7, fbxa-174, C16B8.2, hsf-1, Y105E8A.21, T10G3.3, tag-180, F25G6.8, ZK813.4, mpk-2, his-26, ZC247.2, cla-1, Y71G12B.35, F26D2.14, ztf-18, idpb-4,
C29F5.5, Y53F4B.11, Y59E9AR.9, Y105C5B.20, C15C6.1, dat-1, K02F6.7, mrp-4, rbm-22, R10E4.11, srg-32, F08G12.5, srd-36, lelo-4, sre-54, srb-7, mct-4, F22B7.9, T07H3.8, H11E01.3, C34F6.12, F21D9.4, F41B5.1, Y22D7AL.11, F12F6.17,
zhp-3, ZK742.4, C28D4.4, T11G6.7, C35E7.5, T27F7.12, Y53C12A.11, glam-3, gst-2, C08A9.10, rgs-11, F33H2.3, Y43F8C.17, C04E12.6, sru-40, C17H11.4, sap-140, cdh-7, vmo-1, cpi-1, mpz-1, alh-8, cror-1, ets-10, T26C11.3,
dlc-2, F46B6.10, C25H3.17, F55G1.1, C27F2.6, ugt-28, T07D3.5, hlh-30, Y53H1A.7, ttyh-1, C09G9.1, dpy-7, ZC308.4, F58D5.7, ZC239.22, Y34B4A.10, atln-1, fbxb-96, F49D11.6, F54D12.7, gst-23, col-50, unc-8, symk-1, C16C8.18,
Y71H2AM.25, ZK1290.10, hgap-2, dsb-1, osm-9, fbxc-30, T13F3.6, mec-15, ttr-25, gst-22, F56A6.5, T20B12.7, rpl-27, mua-6, C16D2.3, fbxa-159, crh-1, abt-4, gcy-29, F26H11.8, T26E3.5, C10A4.10, F49C5.11, deg-1, ZC101.1,
F45E1.4, let-60, Y57G11C.41, fbxb-38, Y41D4B.11, clec-120, F34H10.5, acl-7, cat-1, ZC487.2, C50A2.3, M01H9.3, zig-4, F45E1.2, Y47G6A.15, miro-2, Y38E10A.1, pisy-1, Y9C9A.16, C55B7.10, dyf-6, Y60A3A.21, ctsa-3.2, nekl-4, twf-2,
C53A5.16, tmed-13, R02D5.9, kola-4, ZK512.8, ogdh-2, srx-64, mrps-30, hsp-16.1, josd-1, pas-4, sqst-3, F44F4.15, C02B8.6, cus-2, F14D7.8, F49H6.15, C18H7.1, R07A4.3, natc-1, H12D21.6, Y45G5AL.1, pals-32, srh-73, clec-254,
kel-10, hil-6, Y43F8C.5, srv-12, taf-8, clec-104, C25A11.2, Y82E9BL.1, clec-106, clec-80, col-140, srz-10, cpi-2, cir-1, C36B7.2, eor-2, C27A2.8, kin-2, cng-3, nhr-287, sru-26, ztf-11, C08G9.1, F14B6.6, C43E11.12,
srbc-31, flp-28, C35E7.6, C06A8.6, srj-10, C02G6.1, T05G5.5, 21ur-9334, F44E5.1, slc-9B.2, str-88, T22B2.3, rfp-1, R102.8, C42D4.13, srg-54, msd-4, nid-1, Y116A8C.19, pinn-1, szy-2, col-61, C49A9.4, F32D8.5, sars-1,
mpst-6, srd-26, C06A1.6, pkn-1, ssp-36, ubl-5, famk-1, F53F4.11, elo-9, cdka-1, nfm-1, avr-15, ocr-1, nlp-53, srd-59, F54F12.1, F02A9.7, ZK262.19, R02D3.8, cyp-33E2, F35F10.1, C31H1.5, Y110A2AL.7, F13H10.5, melo-1,
moc-1, C17C3.11, C15B12.2, exos-9, dab-1, W08G11.3, F40G12.11, T13F2.2, ZK250.2, T22C1.1, C32D5.7, btbd-10, fhip-1, T23B12.5, F59B1.10, ttc-17, srw-15, cnt-2, Y45F10B.13, gdi-1, F32A5.8, eat-5, lab-2, nssp-4, R13D11.3,
lys-3, C29E4.13, F49B2.3, pot-3, ssu-1, F40G9.5, mtm-3, F58E6.8, T04F3.4, hsb-1, pkc-2, srp-5, Y17G9B.4, fbxa-166, his-13, C17F4.8, aex-2, fbxc-18, fipr-16, madd-4, W02D7.6, Y18H1A.8, sfrp-1, fbxb-74, drd-1,
ife-2, cyp-34A5, rpms-1, F59A7.5, ets-5, K11H12.3, Y51B9A.5, cpsf-3, Y53G8AR.5, clec-122, clec-225, W04D12.1, F59A6.3, kin-21, fbxa-154, cey-4, suf-1, srd-13, F17H10.2, C34C12.7, npr-20, T22E5.6, unc-43, col-145, C18A3.3,
gly-8, ugt-30, str-140, C46A5.1, sax-3, F59B2.3, fbxa-8, lido-1, ZK112.5, nlp-31, D1007.9, fbxb-19, unk-1, ztf-1, tag-343, F54D8.6, col-103, spp-12, C12D12.4, noca-1, twk-40, str-264, nhr-161, ttr-42, F53G2.8,
T14F9.2, 21ur-15639, fbxc-19, tag-275, klp-17, T23F2.2, piga-1, col-73, spd-3, srz-63, mcat-1, irld-58, srz-97, tcc-1, lfi-1, mec-18, srt-33, clec-244, srd-41, rpn-1, C07D10.5, met-2, C49C8.1, F35E8.10, M60.6,
hsp-16.48, wve-1, dhs-1, flap-1, him-1, acr-14, snpc-3.2, cogc-3, fbxb-65, gtnt-58, swan-1, sri-65, F47B3.1, C36B1.11, T02G6.2, C06C6.8, gst-18, fbxb-68, T08G5.15, F26A1.9, col-120, snpc-4, hrg-14, aipr-1, F55F8.7,
Y73C8B.3, C17G10.6, irld-61, vem-1, T04C12.1, C23H5.15, pnp-1, cal-2, T28A11.16, Y55B1AR.2, pnc-1, let-754, C53A5.13, rpl-4, nifk-1, plep-1, str-190, srz-23, F26D11.2, F09B9.4, rpap-3, ifp-1, F55B11.2, R03A10.5, aars-1,
K09C8.7, T04A11.4, cdr-3, ech-3, alh-1, chp-1, Y81G3A.6, F27D4.4, Y47D7A.11, Y71F9B.13, D1025.11, K08D10.10, R102.6, Y47D9A.1, Y71A12B.24, ppgn-1, C52G5.2, air-1, cuc-1, M03F8.6, srh-282, srlf-31, F28B3.6, R05G9.5, fbxb-37,
ani-3, K11D9.3, ric-7, zzz-1, ZK973.4, F28A10.2, nlp-70, C23H3.9, col-171, ssp-11, npr-45, Y97E10AR.6, nlf-1, Y34D9A.8, hsp-16.41, frm-4, snb-7, F26A1.14, hxk-2, sacm-1L, C08E8.9, ccd-5, dcp-66, hlh-10, F57B7.2,
fbxa-103, spe-57, nhr-48, Y71F9AL.12, glb-23, mus-101, ran-5, cysl-1, Y110A2AM.1, Y57G11C.20, pqn-18, ZK993.2, sorf-2, srbc-25, acl-9, C24B9.3, txt-3, R09D1.12, C48B4.6, syx-7, nlp-56, F49E8.7, M04C9.2, phat-2, dnc-6,
idh-1, oac-15, F35F10.13, C15H9.9, ZK632.4, nlp-78, rabr-2, his-73, srx-112, kqt-2, F26C11.3, hpl-2, fbxa-157, W10G11.3, T05C12.15, gpa-1, nhr-75, aat-2, slo-1, pezo-1, F38H4.4, D1046.16, mdt-8, cest-32, duo-3,
Y38H8A.4, npr-27, Y47D9A.4, ser-6, acl-8, rtkn-1, gldi-7, lon-2, F10C2.3, Y40C7B.5, kcc-2, H10D12.2, F44F1.4, R102.11, ZK112.3, lips-17, cri-1, hpl-1, F59C6.3, F19B6.1, myo-1, hint-3, Y54E2A.9, nhr-43, htip-2,
vhp-1, dpy-1, npr-3, F36H9.7, Y48G1BR.1, Y57A10A.7, ctsa-1.2, phf-32, meic-1, crtc-1, flh-2, ctsa-4.1, C51E3.9, mltn-11, pgp-1, T03G6.1, col-118, D1014.2, acs-24, F59E12.6, srg-45, idpp-12, gldi-5, F28F9.3, adbp-2,
C08H9.18, mks-6, nhr-186, AH6.17, C50E3.11, ZK632.10, T18D3.6, dnj-25, clec-188, R08E5.4, dsl-5, Y116A8C.38, K03H9.3, cln-3.3, scyl-1, F11C1.4, gst-34, C39B5.5, sta-2, ZK637.12, srt-56, C14A4.6, F52H2.15, nhr-170, H20E11.1,
flor-1, gmeb-1, col-158, tax-2, irld-29, C18G1.8, pole-1, C03D6.1, pmt-2, T24B8.4, F56D2.5, C33D3.5, Y105E8A.29, Y51H4A.1, F38A1.13, osm-11, T28C12.6, hda-2, W03D8.5, twk-49, Y26D4A.3, F19C6.2, spig-16, T24C12.3, lelo-2,
T10B5.2, Y41G9A.10, mup-4, nspg-9, srx-74, F21D9.3, fbxb-16, ilys-5, sup-9, ugt-50, F20B6.4, msp-32, fbxa-82, T16G1.13, F41G3.20, B0250.8, D1025.1, col-51, C27A7.9, F47F2.1, mps-3, Y71F9B.6, fbxa-69, sgo-1, R11F4.2,
mct-6, ins-33, F13H8.12, ipla-1, nol-14, C33F10.11, his-42, ari-2, ZK688.7, clec-266, F20D6.8, rab-14, R10E9.3, F18E9.4, W02B3.7, basl-1, C24H11.1, rbpl-1, F28F5.6, Y50D7A.12, T26E4.4, F21A3.2, sel-10, Y105E8A.1, cts-1,
F53A9.8, F10C1.1, srx-18, spin-3, klf-3, try-14, F17A2.4, gpa-4, col-156, kin-29, R01E6.5, unc-71, nuo-4, chl-1, str-61, W03D8.10, lact-6, lido-18, F59E12.8, W07G4.7, srh-258, K01A2.4, F45D3.4, acox-1.2, bath-27,
F56A8.9, acr-10, col-148, ugt-32, ncs-6, pmp-3, ZK856.14, glb-1, lim-4, npr-28, ncx-5, F28B1.5, ZK897.10, C04E6.5, pkc-3, C06B3.16, wshc-2, col-141, gtl-1, asns-2, Y18H1A.15, Y82E9BL.2, F16H6.7, 21ur-12337, F15B9.11,
C05B5.17, eat-16, C50F4.12, F46C5.6, spin-1, cank-26, F26F4.12, C13C4.7, srg-3, jnk-1, str-28, Y7A5A.20, his-43, C30B5.6, fbxa-77, K01A6.5, W04H10.2, F52B5.7, F25B5.6, pan-1, aqp-6, linc-121, F44E5.5, C27H5.2, daf-2,
atz-1, che-2, dnbp-1, nhr-57, gst-40, R09E12.9, math-10, T10E9.1, C53H9.2, F08F8.7, zipt-7.2, F16F9.4, F48F7.6, C45G9.10, irld-15, cgp-1, str-16, Y14H12A.2, rpb-7, F43C9.1, ddx-52, clec-6, F44G4.7, fbxb-11, col-186,
best-15, T14B4.9, nhr-244, R10F2.5, pud-2.2, nlp-27, prx-1, F25E5.16, ZK1128.3, F40A3.3, cyp-13A12, Y92H12A.5, samp-1, fbxb-21, Y19D10A.17, Y41C4A.7, rap-2, frpr-17, srz-94, rpb-2, Y69E1A.4, Y42H9B.3, gst-35, F07G6.10, srd-21,
F41C6.3, F10E9.7, srd-35, T04H1.5, F55C12.4, ocr-2, F48A9.2, cutl-5, grl-7, npr-36, srw-10, clc-32, daf-14, use-1, Y6G8.6, rabi-1, mmcm-1, F57A10.4, T23B5.4, F14F7.4, plc-1, trx-4, zhit-1, ZC239.21, C08G9.2,
dpyd-1, epg-6, odc-1, F55G11.10, gldi-3, ttr-51, skn-1, vhl-1, lgc-4, grsp-3, F48G7.9, F20D12.7, str-84, C56A3.4, ZK185.3, his-9, xrep-4, F10E9.4, aakb-2, ZC395.4, exp-2, clec-8, F38A1.15, C27D8.4, F41E6.5,
T11F9.13, C25D7.9, F26B1.1, set-20, dma-1, T26A5.2, W01B6.3, ubq-1, glb-27, C40H1.2, ZC487.3, unc-14, slc-30A5, W07G4.1, nlp-99, hpo-40, Y73B6A.6, oac-7, srd-66, gst-39, mma-1, C38D9.8, col-127, drd-10, jmjd-3.2,
srw-76, rnh-1.1, srh-57, gakh-1, T03G11.10, srw-43, phdh-1, rnp-5, nep-16, plc-4, srxa-11, srt-25, sri-60, drr-1, set-21, C46C2.6, nhr-61, F56C9.10, R03G8.3, T15D6.5, B0244.5, W08F4.12, C27D8.3, F54D5.9, tag-123,
tsn-1, K02E2.11, K09B3.1, chaf-2, Y64G10A.1, mec-19, cpsf-1, Y41G9A.5, rike-1, pgp-7, osm-8, rfip-1, F28F5.4, swsn-4, mgl-2, Y40C5A.4, T27A1.3, nspg-14, T21E12.5, R05H11.2, nhr-102, srw-96, T23C6.4, F21C10.10, dmd-5,
21ur-10109, T26A5.6, W08F4.13, ZK218.1, fat-3, pat-4, W10G11.2, fpn-1.2, C44B12.9, B0238.13, T22A3.6, ZK909.6, rfc-3, far-2, str-193, dnj-17, F35A5.5, mpdu-1, R10D12.13, F21E9.2, F49C12.3, mec-4, phac-1, msi-1, Y51H4A.2,
toca-2, nssp-13, F36H12.16, gab-1, Y55F3AM.13, R08D7.7, K02F6.6, lgc-48, C37A5.5, F52H2.5, grsp-2, F14B8.5, F36H12.3, cpna-2, srg-42, pfn-3, ptr-15, EGAP4.1, Y79H2A.3, ttll-5, C26F1.3, C33G3.5, T23F6.2, C16C10.8, C31E10.6,
mlt-9, F52B11.5, ZC239.3, trak-1, ins-15, C39B10.5, cyp-33A1, gpc-2, str-198, rpl-5, T05B4.4, npl-4.2, del-2, Y57G11C.1143, cwp-5, fnta-1, T07F8.4, frm-2, piki-1, nlp-9, F53F4.12, T23G4.2, F14H12.8, magi-1, C47E8.1,
str-37, cnc-1, H01G02.1, C08F11.2, npp-20, F59B2.9, ugt-19, T19C4.24, M02B7.7, K01D12.8, idpp-11, tag-97, math-1, tgt-1, clec-159, imb-3, zhit-3, W06A7.2, C06C3.3, ZC196.5, srh-235, cest-33, sqv-8, rpb-12, math-3,
sss-2, sike-1, ZK380.4, F13E9.11, cnx-1, gst-26, ddl-2, srx-84, M03C11.1, ZK909.7, gldc-1, dlhd-1, nhr-30, vps-32.2, hum-8, F40D4.12, F12E12.1, ZK1098.9, F44B9.10, cyp-33C8, lmp-1, M01E5.3, alx-1, ugt-41, F43D2.6,
C05B5.11, dpf-4, htrl-1, spig-15, H04M03.11, C01C4.2, srd-31, nhx-3, hsd-3, C52B11.5, Y4C6B.3, K02F2.5, sulp-5, Y50D4A.4, C48B4.7, oxy-4, cku-70, D2005.1, dpy-4, Y46D2A.1, nhr-110, F32E10.8, C33G3.6, ZK353.5, col-64,
W09C3.7, ZK1320.11, T19C4.5, C34E7.3, srj-14, R10D12.1, F41F3.1, tag-278, fbxa-223, fre-1, C01G10.9, dhs-22, gadr-6, gpa-15, F14D7.14, lit-1, bicd-1, K09C6.7, srt-68, clec-33, fbxb-10, sra-33, atg-10, allo-1, aldo-1,
ehn-3, fbxa-216, eppl-1, ncx-8, his-30, Y23H5B.3, pgp-6, C14A11.5, nssp-60, F26F2.5, dmsr-9, catp-1, Y41D4A.3, npax-1, gpa-8, ech-8, F54C1.6, Y67A10A.11, sru-24, F38G1.3, F53B2.1, Y57G11C.1130, F26A3.5, fndc-1, H11E01.2,
F23C8.11, nlp-36, psd-1, F21A9.1, bli-5, ptr-11, elof-1, ZK112.4, wrt-10, ilc-17.1, C44H4.6, rnp-7, F48F7.3, irld-43, Y32G9A.3, F44F4.10, T08H4.2, C03B1.7, T09F5.2, srz-11, dbd-11, R07C12.3, glb-6, T09E11.9, Y105E8A.2,
Y69A2AR.28, F21F8.5, T10H10.2, bar-1, clsp-1, fox-1, F16G10.14, C28H8.7, AC8.4, memi-1, lir-2, jph-1, ceh-14, T23F1.3, F40F8.3, decr-1.2, str-200, cblc-1, sru-33, F57C2.4, C06E1.9, sna-1, inos-1, T28B11.1, sra-32,
T09B9.3, ZK1248.11, glt-1, sru-29, lhpp-1, T12B5.14, try-4, odr-1, uggt-1, unc-77, F27D9.7, dbd-6, cars-1, col-150, sahd-1, M01A8.1, Y105C5B.1418, Y54G9A.5, jmjd-1.2, F35F10.7, F56H9.6, R107.2, E03H4.4, R05F9.9, spex-2,
W09G12.10, str-43, cox-4, apl-1, rab-30, nspf-1, dhp-2, srd-20, cutl-29, pcyt-2.1, F20D6.12, pqn-22, R02F2.5, crls-1, des-2, F10D7.3, Y73C8C.3, K09C6.8, F37C4.5, skr-7, oac-30, tmem-145, best-14, chhy-1, sart-3,
uaf-2, F46A9.2, Y53F4B.43, srt-40, irld-42, pll-1, lys-8, ZC443.2, tbc-6, ssp-9, F54B11.8, F56C3.7, C12D5.10, R05D3.8, H04D03.2, cap-1, Y41C4A.18, nlp-119, C33G8.13, str-96, fbxa-60, col-178, gtnt-54, dsl-7, lgc-35,
H03G16.5, F28B1.4, Y57G11C.43, M195.4, F57F4.2, col-75, T16G12.9, Y7A5A.2, cdl-1, R09A8.2, T05E7.4, C36A4.4, rde-12, srab-8, T20F10.5, ZK1010.6, str-5, ceh-43, malt-1, eva-1, snt-2, acs-20, sru-18, col-49, clec-183,
Y16B4A.2, unc-95, W02B12.13, C18H2.2, trmt-10C.2, srh-22, C04A11.1, ZK84.2, atm-1, F52G3.4, Y7A5A.8, T26A8.4, ZC266.1, sulp-2, ldb-1, cnp-3, nspe-2, C52B9.8, F48A11.2, srx-80, unc-29, Y22D7AR.12, C17E4.19, nhr-91, F54H12.2,
nhr-263, glr-6, cyp-35B3, Y37D8A.16, C43D7.8, rme-4, C26D10.6, Y48E1C.2, dig-1, pigb-1, C27D6.11, clc-12, tmem-132, srxa-2, mfsd-13.2, F14D7.6, T13C2.3, exh-1, hpo-36, klp-11, nmur-3, lido-3, W09C5.1, K12C11.3, Y92H12BR.4,
Y110A2AM.4, ints-9, T27A10.6, C05D10.4, C14A6.7, pxn-1, Y116F11B.8, T04D3.5, B0250.7, hhat-1, Y106G6E.8, F09B12.3, uev-2, chil-26, T06D8.10, srh-211, oatr-1, cka-1, C27B7.7, F23H11.2, dod-18, cip-2A, row-1, tpi-1, K03D3.14,
Y17G7B.21, abu-10, clec-57, cox-11, T24G10.2, ipp-5, math-30, gstk-2, sri-51, K08D8.2, T02E9.6, tir-1, B0272.3, K10G4.10, fbxa-192, C17G10.1, mes-6, W09C2.10, pgs-1, semi-1, clec-263, ptr-10, ckr-2, C47E12.2, dyb-1,
flp-23, syp-2, acd-2, F17B5.1, srw-60, T01D1.5, exl-1, cbp-1, nas-7, F52F12.8, mrpl-21, srz-20, R07E3.7, fbxb-70, ints-3, sma-4, srh-289, T08A9.13, F57G4.10, pyk-1, crml-1, chil-16, Y48G1BM.9, cogc-1, sulp-3,
Y73B6BL.31, ZC412.5, T12B5.15, nsph-1.1, drap-1, fbxb-45, pud-4, col-167, Y11D7A.5, F55D12.5, F13E6.1, lact-1, F40F9.10, srg-36, Y57A10C.1, mek-1, R11A5.3, cif-1, C53D5.3, gcsh-2, fbxa-102, Y39B6A.1, C18E9.7, T10H4.13, C02B8.12,
AC8.11, lbp-5, T26E3.8, sre-15, C49C3.20, Y108F1.1, srt-35, mrpl-53, fipr-3, C30H6.8, myo-2, R155.3, gegf-1, ptr-18, nuo-6, C25H3.8, cye-1, nhr-188, F55G11.1, mrps-14, C30H6.5, R09A8.9, aakg-5, T10C6.15, F58G1.9,
sre-14, bbs-9, srd-34, C31G12.3, F28D1.6, nhr-229, C33D9.3, cutl-20, clec-178, rnr-2, F41E7.6, mrpl-45, pho-7, C54A12.3, tag-322, amt-1, T26E4.3, F12A10.6, T05A7.11, srh-194, pals-34, sqd-1, F18H3.1, C08E3.15, srt-38,
F01F1.11, sel-15, npr-39, rsp-5, grh-1, far-1, tbx-2, Y47C4A.1, srd-63, Y51A2B.8, C50E3.2, F35F10.6, ZK652.8, D1086.9, W01A8.6, cmd-1, str-41, C55A1.11, cal-3, Y62F5A.9, F54E2.4, Y22D7AR.2, hog-1, R102.3, mdt-31,
F35D2.1, T28A8.5, ZK1240.2, nhr-116, gtnt-23, scrm-3, C07G3.10, C09D4.1, calu-2, F36D4.4, T23G11.11, skr-20, F56H6.3, lron-10, lotr-1, acdh-9, frpr-16, E04F6.12, smvt-1, gtnt-32, pmlr-1, oig-5, phyh-1, gpr-158, gln-3,
K10D6.3, trpp-6, K06H6.2, C07D10.1, C08F11.12, srlf-18, npa-1, nhr-25, tag-293, let-756, fbxb-97, strt-10, fbxb-76, W09C2.8, fbxc-27, T07D3.9, W03D2.6, twk-22, pgph-3, F58G1.7, yars-1, R09F10.8, Y37E11AM.3, suro-1, cnc-3,
T25D1.2, ubxn-5, W10G6.6, tni-1, F21H7.12, K02B2.6, K06H6.1, srab-20, R09F10.3, gst-4, srd-28, dop-4, mmaa-1, srz-43, ketn-1, ZC13.10, T01C3.2, C03B1.5, lsm-8, sos-1, sysm-1, nhr-10, nol-53, fbxa-5, rpc-25,
dmsr-15, oac-31, taf-6.2, Y57A10A.29, Y64H9A.2, B0554.1, inx-3, srw-8, pqn-96, srh-118, drh-1, iff-1, F54D5.15, pfd-1, nhr-281, srz-28, ZC196.1, bop-1, K01F9.2, sma-1, cin-4, Y66D12A.3, rps-13, serp-1.1, dsbn-1,
mrps-5, nsun-4, M05D6.8, tat-3, F53C3.7, scav-4, Y47H10A.5, bath-33, Y47D7A.3, crld-1, C32E8.9, T13C5.7, srh-149, latd-1, Y65B4BL.6, H03A11.2, srt-48, clec-134, Y41C4A.8, ZC412.3, M142.5, Y48G1C.8, nhr-245, Y6G8.2, ech-2,
aap-1, npp-2, T13H5.1, pod-2, Y42G9A.3, frm-8, tbc-3, madf-2, adt-2, Y51A2D.21, del-8, T09B4.2, pfd-3, F37H8.2, fbxc-54, ZK353.2, T09B9.4, C33H5.1, atf-2, C34C6.2, C04A11.2, spr-1, F49F1.7, F56C4.4, rpl-36A,
Y53G8AR.1, cox-14, frpr-10, his-57, lgc-1, F28G4.2, snu-13, clec-12, C31H1.1, tsp-20, sra-4, C13A2.10, srd-15, spr-4, F08D12.12, F59A1.15, F44A6.5, ZK1025.2, T27E4.7, M01G5.1, ero-1, C17A2.4, sru-35, B0416.11, adk-1,
F40G9.6, Y46G5A.8, nhr-109, T27E7.1, nrde-3, sma-9, ZK945.7, C28H8.3, M04C9.4, Y6E2A.10, dsc-4, srd-71, K07C11.8, Y9D1A.1, fbxc-53, mrpl-36, F25H5.2, ins-14, Y52B11A.10, M05B5.3, B0041.8, clc-4, rheb-1, irld-34, tre-4,
cdt-2, col-146, F28C1.1, far-7, T16G1.7, ZK622.1, C31H2.4, algn-9, fars-1, F47D12.6, AC7.3, asp-7, C01B10.11, hars-1, vamp-7, F31F7.2, iglr-1, stg-2, myo-3, zip-8, col-152, Y39A3A.4, F35E2.2, F55A3.6, F11A5.17,
F59B2.8, fax-1, C07G1.6, htp-1, C31H5.4, perm-4, acp-6, F15G9.5, T28B4.2, str-103, W02H5.16, sre-40, T14B4.8, C35E7.9, gadr-1, F45E4.18, F17C11.6, idhb-1, gspd-1, Y82E9BL.19, fbxa-202, cpsf-2, fbxc-8, ces-2, Y57G11C.5,
pugs-3, Y71G12B.2, sre-48, F46C3.2, Y71G12B.5, F35H12.6, Y45F10B.3, F18C5.5, F47G4.5, scl-18, CD4.5, btb-16, B0261.8, Y51A2D.18, gyg-2, C27A7.3, nlp-14, acc-3, Y50D7A.1, F10C1.3, R10E8.8, T27F6.7, chil-24, ZK1240.11, ZK909.3,
fbxb-50, F45D3.3, T22B2.2, his-25, str-31, tbx-30, valv-1, W04A8.3, lact-3, ZK185.4, F53C3.5, dpt-1, srv-22, pugs-7, ZK546.19, F23D12.2, F59H6.3, pars-1, dnj-21, spt-4, Y47H10A.4, C47A4.1, W03G9.5, pbo-5, srd-58,
Y102E9.3, gst-11, kcnl-4, Y69E1A.5, bcmo-2, T26C12.3, F22B8.7, cls-3, Y43C5A.4, K12H6.4, T04C12.7, F35E2.1, ZK1055.2, mics-1, toh-1, C29F3.3, Y53G8B.3, Y37A1A.4, fbxb-30, R06B10.7, ras-1, T08B1.1, nssp-79, Y73B6BL.29, sec-20,
dlg-1, W03G11.3, nas-28, gpd-3, T10B10.9, srw-113, mua-3, H17B01.2, F36G9.3, F42E11.3, npl-4.1, srh-271, slc-9B.1, F17E9.5, hpo-29, F13A2.3, skr-10, ins-21, F15E6.9, unc-53, F53B1.9, arl-8, grl-23, cutl-10, ttbk-2.2,
rpl-22, Y105E8B.7, B0261.9, irld-19, ZC581.9, snr-3, T01H3.5, rplp-1, pks-1, Y38E10A.8, eif-4A3, gfat-1, R10D12.6, fbxb-115, F30A10.14, str-97, mlc-2, dylt-3, C24H12.12, R10D12.15, pals-40, B0416.2, flp-21, vang-1, exc-13,
rfgp-2, clec-51, T08B2.12, dgtr-1, nep-13, eel-1, Y47D7A.7, K04G7.1, xxxp-1, C32D5.12, T01D1.3, ddo-2, unc-40, kbp-5, F01D5.8, F27C1.4, psf-3, twk-32, 21ur-15312, sup-46, R160.4, srh-11, ttr-17, R102.10, spch-2,
fbxa-133, srj-29, srg-67, cut-2, spp-5, emg-1, smg-8, atg-3, swan-2, cyp-33C7, cdh-4, ugt-15, M04D8.4, C33B4.2, Y57G11C.7, T23D5.8, clh-6, M151.2, srh-87, F46F3.3, C08A9.3, cdc-26, flp-2, F40E10.5, srz-103,
ins-20, vps-33.1, K01A12.3, gcy-18, nssp-18, C02E7.7, snrp-200, nhr-111, srh-78, sdz-16, cey-1, ZK512.2, bbln-1, K07H8.7, C01F1.6, ZK1240.6, eif-3.I, Y60A3A.24, rpl-10a, ins-30, T25G12.11, snu-66, icln-1, srh-17, chil-2,
ram-5, F37B12.1, nhr-101, nhr-64, npr-17, srbc-44, srw-89, ZK154.4, C26B2.2, ven-1, bpl-1, K09D9.9, egl-13, F49E10.2, F54C4.4, K01G12.3, ZK287.1, K12H6.8, C05C10.5, daf-41, inpp-5K, tbb-6, F40A3.4, W07G4.2, mksr-1,
ina-1, cest-28, rfl-1, clec-137, fbxb-88, skr-4, F46H5.3, C36E8.6, W08E12.5, T09D3.3, gap-2, Y51A2B.16, srr-1, ZK1290.7, sri-48, F42A9.8, dhs-13, W02F12.2, C02F4.4, aex-6, php-3, fbxb-90, ZK1086.3, F32B5.7, F30F8.9,
fbxb-63, T10B5.8, cyp-33C6, K09B11.5, nse-4, Y116A8C.44, ZC204.12, cpg-8, sto-3, xpo-2, Y47D7A.9, ncr-1, adm-2, pes-10, C02F5.12, txt-14, C02E7.8, C03B1.2, W02B3.4, K10D11.4, srh-70, bcat-1, ubc-26, npr-33, C37C3.9
